Cell type: T reg, large intestine
Species: Homo sapiens
Database: Human Reference Atlas ASCT+B tables
Located in: dermal skin-associated lymphoid tissue; subcutaneous skin-associated lymphoid tissue
Organ: large intestine

Gene markers (5):
CD19, CD3, CD4, CD79A, FOXP3

Protein markers (5):
- CD19 (CD19 molecule)
- CD79A (CD79a molecule)
- FOXP3 (forkhead box P3)
- CD4 (CD4 molecule)
- CD3
